Organism: Saccharomyces cerevisiae
Source: YeastEnrichr library GO Biological Process 2018
Set type: genes annotated to a Gene Ontology biological process

Genes (11):
- SNO2 (putative pyridoxal 5'-phosphate synthase)
- SNO3 (putative pyridoxal 5'-phosphate synthase)
- THI11 (4-amino-5-hydroxymethyl-2-methylpyrimidine phosphate synthase)
- THI12 (4-amino-5-hydroxymethyl-2-methylpyrimidine phosphate synthase)
- THI13 (4-amino-5-hydroxymethyl-2-methylpyrimidine phosphate synthase)
- THI20 (trifunctional hydroxymethylpyrimidine kinase/phosphomethylpyrimidine kinase/thiaminase)
- THI21 (bifunctional hydroxymethylpyrimidine kinase/phosphomethylpyrimidine kinase)
- THI22 (putative phosphomethylpyrimidine kinase)
- THI4 (thiamine thiazole synthase)
- THI5 (4-amino-5-hydroxymethyl-2-methylpyrimidine phosphate synthase)
- THI6 (bifunctional hydroxyethylthiazole kinase/thiamine-phosphate diphosphorylase)

Gene set: thiamine-containing compound biosynthetic process (GO:0042724)
